Gene set: LINC00508
Species: Homo sapiens
Database: Enrichr library lncHUB lncRNA Co-Expression
Set type: genes whose expression correlates most with the named gene across public RNA-seq samples
Resource: https://amp.pharm.mssm.edu/lnchub/

Genes (100):
- GABRA4 (gamma-aminobutyric acid type A receptor subunit alpha4)
- KIF5A (kinesin family member 5A)
- HTR2A (5-hydroxytryptamine receptor 2A)
- NCS1 (neuronal calcium sensor 1)
- CYP46A1 (cytochrome P450 family 46 subfamily A member 1)
- FRMPD4 (FERM and PDZ domain containing 4)
- CALM3 (calmodulin 3)
- ELMOD1 (ELMO domain containing 1)
- MAST3 (microtubule associated serine/threonine kinase 3)
- NRGN (neurogranin)
- SH3GL2 (SH3 domain containing GRB2 like 2, endophilin A1)
- HIPK4 (homeodomain interacting protein kinase 4)
- OR14I1 (olfactory receptor family 14 subfamily I member 1)
- CACNG3 (calcium voltage-gated channel auxiliary subunit gamma 3)
- PHF24 (PHD finger protein 24)
- SLC6A7 (solute carrier family 6 member 7)
- SYT16 (synaptotagmin 16)
- HPCAL4 (hippocalcin like 4)
- SCN2B (sodium voltage-gated channel beta subunit 2)
- NAP1L2 (nucleosome assembly protein 1 like 2)
- RFPL1 (ret finger protein like 1)
- ERC2 (ELKS/RAB6-interacting/CAST family member 2)
- SLC4A10 (solute carrier family 4 member 10)
- RAB6B (RAB6B, member RAS oncogene family)
- CCK (cholecystokinin)
- RBFOX1 (RNA binding fox-1 homolog 1)
- GRIN2B (glutamate ionotropic receptor NMDA type subunit 2B)
- PRKCG (protein kinase C gamma)
- CHN1 (chimerin 1)
- TBR1 (T-box brain transcription factor 1)
- RIMS3 (regulating synaptic membrane exocytosis 3)
- SYT1 (synaptotagmin 1)
- PRRT2 (proline rich transmembrane protein 2)
- NSF (N-ethylmaleimide sensitive factor, vesicle fusing ATPase)
- PRKAR1B (protein kinase cAMP-dependent type I regulatory subunit beta)
- KIAA0513 (KIAA0513)
- CNKSR2 (connector enhancer of kinase suppressor of Ras 2)
- GABRG2 (gamma-aminobutyric acid type A receptor subunit gamma2)
- GABRA1 (gamma-aminobutyric acid type A receptor subunit alpha1)
- DLG4 (discs large MAGUK scaffold protein 4)
- NAPB (NSF attachment protein beta)
- BSN (bassoon presynaptic cytomatrix protein)
- DNAJC6 (DnaJ heat shock protein family (Hsp40) member C6)
- NEUROD6 (neuronal differentiation 6)
- PACSIN1 (protein kinase C and casein kinase substrate in neurons 1)
- SYN1 (synapsin I)
- SLC17A7 (solute carrier family 17 member 7)
- SCN8A (sodium voltage-gated channel alpha subunit 8)
- RGS7BP (regulator of G protein signaling 7 binding protein)
- MAGEE1 (MAGE family member E1)
- KCNV1 (potassium voltage-gated channel modifier subfamily V member 1)
- ENC1 (ectodermal-neural cortex 1)
- SULT4A1 (sulfotransferase family 4A member 1)
- SNAP91 (synaptosome associated protein 91)
- PHYHIP (phytanoyl-CoA 2-hydroxylase interacting protein)
- TAFA1 (TAFA chemokine like family member 1)
- CHD5 (chromodomain helicase DNA binding protein 5)
- MCHR2 (melanin concentrating hormone receptor 2)
- SNCB (synuclein beta)
- CELF5 (CUGBP Elav-like family member 5)
- CACNG8 (calcium voltage-gated channel auxiliary subunit gamma 8)
- DLGAP3 (DLG associated protein 3)
- SV2B (synaptic vesicle glycoprotein 2B)
- VSNL1 (visinin like 1)
- SYN2 (synapsin II)
- CABP1 (calcium binding protein 1)
- FBXL16 (F-box and leucine rich repeat protein 16)
- SCN2A (sodium voltage-gated channel alpha subunit 2)
- MYT1L (myelin transcription factor 1 like)
- KCNC1 (potassium voltage-gated channel subfamily C member 1)
- SNAP25 (synaptosome associated protein 25)
- PTPN5 (protein tyrosine phosphatase non-receptor type 5)
- MAP1A (microtubule associated protein 1A)
- GRM2 (glutamate metabotropic receptor 2)
- DIRAS2 (DIRAS family GTPase 2)
- RAB3A (RAB3A, member RAS oncogene family)
- KCNJ9 (potassium inwardly rectifying channel subfamily J member 9)
- KCNA2 (potassium voltage-gated channel subfamily A member 2)
- C11orf87 (chromosome 11 open reading frame 87)
- GNG3 (G protein subunit gamma 3)
- ATP2B2 (ATPase plasma membrane Ca2+ transporting 2)
- AK5 (adenylate kinase 5)
- KCNJ4 (potassium inwardly rectifying channel subfamily J member 4)
- DDN (dendrin)
- DNM1 (dynamin 1)
- HTR5A (5-hydroxytryptamine receptor 5A)
- CREG2 (cellular repressor of E1A stimulated genes 2)
- CAMK2A (calcium/calmodulin dependent protein kinase II alpha)
- GRIN1 (glutamate ionotropic receptor NMDA type subunit 1)
- CAMKV (CaM kinase like vesicle associated)
- NECAB1 (N-terminal EF-hand calcium binding protein 1)
- BTBD8 (BTB domain containing 8)
- KCNS2 (potassium voltage-gated channel modifier subfamily S member 2)
- SLC12A5 (solute carrier family 12 member 5)
- PNMA8C (PNMA family member 8C)
- NCDN (neurochondrin)
- CA11 (carbonic anhydrase 11 (inactive))
- SMIM43 (small integral membrane protein 43)
- ADAM11 (ADAM metallopeptidase domain 11)
- STX1B (syntaxin 1B)
